NPTN
Homo sapiens, miEAA, miRTarBase mature

microRNAs (39):
- hsa-miR-4328
- hsa-miR-6083
- hsa-miR-19a-3p
- hsa-miR-761
- hsa-miR-30e-3p
- hsa-miR-214-3p
- hsa-miR-218-5p
- hsa-miR-224-5p
- hsa-miR-30a-3p
- hsa-miR-92a-3p
- hsa-miR-3074-3p
- hsa-miR-32-5p
- hsa-miR-92b-3p
- hsa-miR-129-1-3p
- hsa-miR-30d-3p
- hsa-miR-205-3p
- hsa-miR-548c-3p
- hsa-miR-1183
- hsa-miR-4291
- hsa-miR-646
- hsa-miR-5011-5p
- hsa-miR-1-3p
- hsa-miR-190a-3p
- hsa-miR-455-3p
- hsa-miR-3619-5p
- hsa-miR-938
- hsa-miR-494-3p
- hsa-let-7b-5p
- hsa-miR-513a-5p
- hsa-miR-1277-5p
- hsa-miR-19b-3p
- hsa-miR-26b-5p
- hsa-miR-3617-3p
- hsa-miR-125b-5p
- hsa-miR-922
- hsa-miR-4282
- hsa-miR-3646
- hsa-miR-3662
- hsa-miR-129-2-3p
